Organism: Homo sapiens
Source: miEAA, NPInter mature

microRNAs (27):
- hsa-miR-4263
- hsa-miR-516b-3p
- hsa-miR-516a-3p
- hsa-miR-302c-3p
- hsa-miR-3168
- hsa-miR-3163
- hsa-miR-501-3p
- hsa-miR-382-5p
- hsa-miR-105-3p
- hsa-miR-493-5p
- hsa-miR-340-3p
- hsa-miR-2116-3p
- hsa-miR-517b-3p
- hsa-miR-219a-5p
- hsa-miR-576-3p
- hsa-miR-3143
- hsa-miR-448
- hsa-miR-141-3p
- hsa-miR-589-3p
- hsa-miR-182-3p
- hsa-miR-1236-3p
- hsa-miR-148b-3p
- hsa-miR-500b-5p
- hsa-miR-362-3p
- hsa-miR-508-3p
- hsa-miR-136-3p
- hsa-miR-590-3p

microRNA set: ZMYM5
